negative regulation of ATF6-mediated unfolded protein response
Gallus gallus, Gene Ontology annotations

Any process that stops, prevents or reduces the frequency, rate or extent of the ATF6-mediated unfolded protein response.

Identifier: GO:1903892
Synonyms: down regulation of activating transcription factor 6 signaling in unfolded protein response; down regulation of ATF6 branch of UPR; down regulation of ATF6-mediated unfolded protein response; down regulation of endoplasmic reticulum unfolded protein response; ATF6 signaling; down regulation of UPR signaling by ATF6 stress sensor; down-regulation of activating transcription factor 6 signaling in unfolded protein response
Parent terms: is a negative regulation of endoplasmic reticulum unfolded protein response; is a regulation of ATF6-mediated unfolded protein response
Regulates: negatively regulates ATF6-mediated unfolded protein response
Aspect: biological process
Evidence codes: IEA electronic annotation

Genes annotated directly (1):
- WFS1 (wolframin ER transmembrane glycoprotein): involved in, IEA
